GO term: positive regulation of metanephric mesenchymal cell migration by platelet-derived growth factor receptor-beta signaling pathway
Species: Bos taurus
Database: Gene Ontology annotations
Description: Any process that increases the frequency, rate or extent of metanephric mesenchymal cell migration resulting from the platelet-derived growth factor receptor-beta signaling pathway.
Identifier: GO:0035793
Synonyms: positive regulation of metanephric mesenchymal cell migration by betaPDGF receptor signaling pathway; positive regulation of metanephric mesenchymal cell migration by PDGF receptor-beta signaling pathway; positive regulation of metanephric mesenchymal cell migration by PDGFR-beta signaling pathway; positive regulation of metanephric mesenchymal cell migration by platelet-derived growth factor receptor-beta signalling pathway
Parent terms: is a regulation of metanephric mesenchymal cell migration by platelet-derived growth factor receptor-beta signaling pathway; is a positive regulation of metanephric mesenchymal cell migration
Aspect: biological process
Evidence codes: IEA electronic annotation; ISS sequence or structural similarity

Genes annotated directly (2):
- PDGFRB (platelet derived growth factor receptor beta): involved in, IEA
- PDGFA (platelet derived growth factor subunit A): involved in, ISS
